# AHSA2

Organism: Homo sapiens
Source: miEAA, miRTarBase mature

microRNAs (48):
hsa-miR-514b-5p, hsa-miR-6844, hsa-miR-508-5p, hsa-miR-4286, hsa-miR-6512-3p, hsa-miR-3657, hsa-miR-5699-3p, hsa-miR-4793-3p, hsa-miR-4684-5p, hsa-miR-10a-5p, hsa-miR-7111-3p, hsa-miR-7703, hsa-miR-339-5p, hsa-miR-29a-5p, hsa-miR-3183, hsa-miR-6818-3p, hsa-miR-215-5p, hsa-miR-4723-3p, hsa-miR-6720-5p, hsa-miR-192-3p, hsa-miR-6505-3p, hsa-miR-539-5p, hsa-miR-6849-3p, hsa-miR-4669, hsa-miR-6732-3p,
hsa-miR-580-3p, hsa-miR-4421, hsa-miR-4748, hsa-miR-5087, hsa-miR-6895-3p, hsa-miR-6769b-3p, hsa-miR-4464, hsa-miR-8068, hsa-miR-499b-5p, hsa-miR-1915-5p, hsa-miR-498-5p, hsa-miR-374a-5p, hsa-miR-4761-5p, hsa-miR-193b-3p, hsa-miR-21-5p, hsa-miR-10b-5p, hsa-miR-4738-3p, hsa-miR-766-3p, hsa-miR-3121-3p, hsa-miR-593-3p, hsa-miR-513c-5p, hsa-miR-561-5p, hsa-miR-192-5p
